Organism: Rattus norvegicus
Source: Gene Ontology annotations
Aspect: biological process
Evidence codes: IBA biological aspect of ancestor; IDA direct assay; IEA electronic annotation; ISO sequence orthology

Genes annotated directly (12):
- Atg14 (autophagy related 14): involved in, IEA; ISO
- Becn1 (beclin 1): acts upstream of or within, ISO | involved in, IEA; ISO
- Gusb (glucuronidase, beta): acts upstream of or within, ISO
- Pik3c2a (phosphatidylinositol-4-phosphate 3-kinase, catalytic subunit type 2 alpha): acts upstream of or within, ISO | involved in, IBA
- Pik3c2b (phosphatidylinositol-4-phosphate 3-kinase, catalytic subunit type 2 beta): acts upstream of or within, ISO | involved in, IBA
- Pik3c2g (phosphatidylinositol-4-phosphate 3-kinase, catalytic subunit type 2 gamma): involved in, IDA PMID:9516481; IBA; ISO
- Pik3c3 (phosphatidylinositol 3-kinase, catalytic subunit type 3): acts upstream of or within, ISO | involved in, IBA; IEA; ISO
- Pik3ca (phosphatidylinositol-4,5-bisphosphate 3-kinase, catalytic subunit alpha): involved in, IBA
- Pik3cb (phosphatidylinositol-4,5-bisphosphate 3-kinase, catalytic subunit beta): involved in, IBA
- Pik3cd (phosphatidylinositol-4,5-bisphosphate 3-kinase, catalytic subunit delta): involved in, IBA
- Pik3r4 (phosphoinositide-3-kinase, regulatory subunit 4): involved in, IEA; ISO
- Uvrag (UV radiation resistance associated): acts upstream of or within, ISO | involved in, IBA; IEA; ISO

Genes annotated directly: involved in, IEA (8):
- Pik3r1 (phosphoinositide-3-kinase regulatory subunit 1)
- Ptprq (protein tyrosine phosphatase, receptor type, Q)
- Pik3cg (phosphatidylinositol-4,5-bisphosphate 3-kinase, catalytic subunit gamma)
- Atm (ATM serine/threonine kinase)
- Fig4 (FIG4 phosphoinositide 5-phosphatase)
- Inpp5e (inositol polyphosphate-5-phosphatase E)
- Inpp4a (inositol polyphosphate-4-phosphatase type I A)
- Inpp4b (inositol polyphosphate-4-phosphatase type II B)

GO term: phosphatidylinositol-3-phosphate biosynthetic process
The chemical reactions and pathways resulting in the formation of phosphatidylinositol-3-phosphate, a phosphatidylinositol monophosphate carrying the phosphate group at the 3-position.
Identifier: GO:0036092
Synonyms: phosphatidylinositol-3-phosphate anabolism; phosphatidylinositol-3-phosphate biosynthesis; phosphatidylinositol-3-phosphate formation; phosphatidylinositol-3-phosphate synthesis; PI(3)P biosynthesis; PtdIns3P biosynthesis
Parent terms: is a phosphatidylinositol phosphate biosynthetic process
